Cell type: T cells, Thymus
Species: Homo sapiens
Database: singleCellBase
Subtypes: T helper 17 cells; Regulatory T cells (Treg); Regulatory T cells (Treg) (diff); Gd T precursor; Ab T precursor 1; Ab T precursor 2; Innate lymphoid cell (ILC)
Papers: A cell atlas of Human thymic development defines T cell repertoire formation | Single-Cell RNA Sequencing Resolves Spatiotemporal Development of Pre-thymic Lymphoid Progenitors and Thymus Organogenesis in Human Embryos
Tissue: Thymus

Markers, PMID 32079746 (20):
ITGAE, LAT, TNFRSF1B, NREP, ITM2A, CD247, CCND2, SERPINE2, UBE2F, COTL1, MAGEH1, DHRS3, LCP2, VASP, PHB1, CD40LG, ARMH1, SMS, BACH2, CREM

Markers, PMID 32079746 (20):
- NOSIP (nitric oxide synthase interacting protein)
- RP11-356J5.12
- TESPA1 (thymocyte expressed, positive selection associated 1)
- CDC25B (cell division cycle 25B)
- CARHSP1 (calcium regulated heat stable protein 1)
- BLK (BLK proto-oncogene, Src family tyrosine kinase)
- ZBTB16 (zinc finger and BTB domain containing 16)
- LTB (lymphotoxin beta)
- ANXA1 (annexin A1)
- TC2N (tandem C2 domains, nuclear)
- CD40LG (CD40 ligand)
- SORL1 (sortilin related receptor 1)
- PLAC8 (placenta associated 8)
- HPGD (15-hydroxyprostaglandin dehydrogenase)
- SPOCK2 (SPARC (osteonectin), cwcv and kazal like domains proteoglycan 2)
- KLRB1 (killer cell lectin like receptor B1)
- SGK1 (serum/glucocorticoid regulated kinase 1)
- IL7R (interleukin 7 receptor)
- IFITM2 (interferon induced transmembrane protein 2)
- C12orf75 (chromosome 12 open reading frame 75)

Markers, PMID 32079746 (20):
TNFRSF18, RTKN2, TIGIT, FOXP3, IL2RA, PMAIP1, EPSTI1, AC133644.2, GBP2, CD7, TNFRSF4, BATF, ICOS, IL32, PIM2, S100A4, CARD16, CYTOR, MIR4435-2HG, CTLA4

Markers, PMID 32079746 (20):
AAK1, BIRC3, CCR7, CD27, CTLA4, DGKA, FOXP3, FXYD5, GNG8, IFITM1, LEF1, MORC3, NDUFV2, PIK3IP1, RGS1, RGS2, S100A4, SELL, TAGAP, TNFRSF14

Markers, PMID 31604687 (2):
- TRGC2 (T cell receptor gamma constant 2)
- TRGC1 (T cell receptor gamma constant 1)

Markers, PMID 31604687 (2):
TRAC, TRBC2

Markers, PMID 31604687 (2):
TRAC TRBC3

Markers, PMID 31604687 (13):
- TBX21 (T-box transcription factor 21)
- CD3G-
- TRDC-
- KLRD1 (killer cell lectin like receptor D1)
- TRAC-
- TRBC2-
- IL7R (interleukin 7 receptor)
- LTB (lymphotoxin beta)
- ZBTB16 (zinc finger and BTB domain containing 16)
- RORC (RAR related orphan receptor C)
- NKG7 (natural killer cell granule protein 7)
- EOMES (eomesodermin)
- LTA (lymphotoxin alpha)

Markers, PMID 32079746 (20):
AIF1 ANKRD44 ANXA6 BANF1 CCR9 CCT2 CD1A CD1E CHI3L2 EPHB6 FYB1 ITM2A MAD1L1 NUDC ODF2L POLR2J3 RPS4Y1 SATB1 TOX2 TRAC
